Organism: Pseudomonas aeruginosa PAO1
Source: Gene Ontology annotations
Aspect: molecular function
Evidence codes: IEA electronic annotation

Genes annotated directly (1):
- PA4041 (hypothetical protein): enables, IEA

GO term: D(-)-tartrate dehydratase activity
Catalysis of the reaction: D-tartrate = H2O + oxaloacetate.
Identifier: GO:0047808
Parent terms: is a hydro-lyase activity
